# autosomal recessive intellectual developmental disorder 48

Organism: Mus musculus
Source: Alliance of Genome Resources disease annotations
Evidence codes: IEA electronic annotation

An autosomal recessive intellectual developmental disorder that has material basis in homozygous mutation in the SLC6A17 gene on chromosome 1p13.

Associated genes (1):
- Slc6a17 (solute carrier family 6 (neurotransmitter transporter), member 17): implicated via orthology, IEA based on SLC6A17 (Hsa)

Identifier: DOID:0081212
Synonyms: mental retardation, autosomal recessive 48; MRT48; PROGRESSIVE ESSENTIAL TREMOR-SPEECH IMPAIRMENT-FACIAL DYSMORPHISM-INTELLECTUAL DISABILITY-ABNORMAL BEHAVIOR SYNDROME; SLC6A17-RELATED CONDITION
Parent terms: is a autosomal recessive intellectual developmental disorder
